Organism: Homo sapiens
Source: Human Phenotype Ontology gene annotations

Genes with this phenotype in their diseases (1):
- ADA2 (adenosine deaminase 2): deficiency of adenosine deaminase 2 (OMIM:615688, 5/5)

Phenotype: Reduced circulating adenosine deaminase-2 activity
Concentration of adenosine deaminase 2 in the blood circulation below the lower limit of normal.
Identifier: HP:6000562
Synonyms: Reduced circulating ADA2 activity
Parent terms: is a Abnormal circulating enzyme concentration or activity
